Organism: Danio rerio
Source: ZFIN single-gene phenotypes, by affected structure or process
Aspect: biological process

Genes whose perturbation gives this phenotype (1):
- ltbp3 (latent transforming growth factor beta binding protein 3): (decreased process quality) fb2Tg; fb7Tg + MO2-ltbp3 ZDB-PUB-110609-24; (decreased process quality) WT + MO2-ltbp3 ZDB-PUB-110609-24

Phenotype: outflow tract morphogenesis
The process in which the anatomical structures of the outflow tract are generated and organized. The outflow tract is the portion of the heart through which blood flows into the arteries.
Identifier: GO:0003151
Parent terms: is a anatomical structure morphogenesis; part of heart morphogenesis
